# mefenamic acid

Organism: Homo sapiens
Source: DrugCentral

Targets (11):
- AKR1B1 (aldo-keto reductase family 1 member B): pIC50 4.11; enzyme
- AKR1B10 (aldo-keto reductase family 1 member B10): pIC50 5.8; enzyme
- AKR1C1 (aldo-keto reductase family 1 member C1): pKi 6.09; enzyme
- AKR1C2 (aldo-keto reductase family 1 member C2): pKi 6.66; enzyme
- AKR1C3 (aldo-keto reductase family 1 member C3): pKi 6.52; enzyme
- CYP2C9 (cytochrome P450 family 2 subfamily C member 9): pEC50 5.301; enzyme
- MPO (myeloperoxidase): pIC50 6.01; enzyme
- NAPRT (nicotinate phosphoribosyltransferase): pKi 10.3; enzyme
- PTGS1 (prostaglandin-endoperoxide synthase 1): inhibitor; mechanism of action; pIC50 4.78; enzyme
- PTGS2 (prostaglandin-endoperoxide synthase 2): inhibitor; mechanism of action; pIC50 6.83; enzyme
- TRPA1 (transient receptor potential cation channel subfamily A member 1): pEC50 4.8; ion channel
